Organism: Caenorhabditis elegans
Source: Alliance of Genome Resources disease annotations
Evidence codes: IEA electronic annotation

Associated genes (32):
- dot-1.4 (Histone-lysine N-methyltransferase, H3 lysine-79 specific): implicated via orthology, IEA based on DOT1L (Hsa), gpp (Dme)
- D1053.2 (Histone-lysine N-methyltransferase, H3 lysine-79 specific): implicated via orthology, IEA based on DOT1L (Hsa), gpp (Dme)
- pdzd-8 (PDZ Domain containing): implicated via orthology, IEA based on Pdzd8 (Dme)
- ccct-1 (Coiled-coil and C2 domain-containing protein 1-like): implicated via orthology, IEA based on l(2)gd1 (Dme)
- trpp-4 (Trafficking protein particle complex subunit): implicated via orthology, IEA based on TRS23 (Sce)
- mes-2 (Histone-lysine N-methyltransferase mes-2): implicated via orthology, IEA based on E(z) (Dme)
- trpp-6 (Trafficking protein particle complex subunit 6B): implicated via orthology, IEA based on trappc6b (Dre)
- gbb-2 (Gamma-aminobutyric acid type B receptor subunit 2): implicated via orthology, IEA based on GABBR2 (Hsa)
- unc-79 (Uncoordinated protein 79): implicated via orthology, IEA based on unc79 (Dme)
- T04C9.1 (Rho GTPase-activating protein 26;SH3 domain-containing protein): implicated via orthology, IEA based on Ophn1 (Mmu)
- bra-1 (MYND-type domain-containing protein): implicated via orthology, IEA based on Zmynd8 (Dme)
- sax-2 (MOR2-PAG1_N domain-containing protein;Protein furry C-terminal domain-containing protein): implicated via orthology, IEA based on fry (Dme)
- smg-2 (Regulator of nonsense transcripts 1): implicated via orthology, IEA based on Upf1 (Dme)
- ykt-6 (synaptobrevin family protein): implicated via orthology, IEA based on Ykt6 (Dme)
- rpn-6.2 (putative 26S proteasome regulatory subunit rpn-6.2): implicated via orthology, IEA based on Rpn6 (Dme)
- dot-1.3 (Histone-lysine N-methyltransferase, H3 lysine-79 specific): implicated via orthology, IEA based on DOT1L (Hsa), gpp (Dme)
- dot-1.2 (Histone-lysine N-methyltransferase, H3 lysine-79 specific): implicated via orthology, IEA based on DOT1L (Hsa), gpp (Dme)
- slfl-5 (Tr-type G domain-containing protein): implicated via orthology, IEA based on Gtpbp2 (Dme)
- dot-1.5 (Histone-lysine N-methyltransferase, H3 lysine-79 specific): implicated via orthology, IEA based on DOT1L (Hsa), gpp (Dme)
- uaf-1 (Splicing factor U2AF 65 kDa subunit): implicated via orthology, IEA based on U2af50 (Dme)
- prp-19 (Pre-mRNA-processing factor 19): implicated via orthology, IEA based on PRPF19 (Hsa), Prp19 (Dme)
- rbr-2 (Lysine-specific demethylase rbr-2): implicated via orthology, IEA based on Kdm5 (Dme)
- rpn-6.1 (putative 26S proteasome regulatory subunit rpn-6.1): implicated via orthology, IEA based on Rpn6 (Dme)
- lgg-1 (Protein lgg-1): implicated via orthology, IEA based on Atg8a (Dme)
- mbk-1 (Dual specificity tyrosine-phosphorylation-regulated kinase mbk-1): implicated via orthology, IEA based on mnb (Dme)
- cnt-2 (Arf-GAP with ANK repeat and PH domain-containing protein cnt-2): implicated via orthology, IEA based on CenG1A (Dme)
- dot-1.1 (Histone-lysine N-methyltransferase, H3 lysine-79 specific): implicated via orthology, IEA based on DOT1L (Hsa), gpp (Dme)
- rpt-5 (26S protease regulatory subunit 6A): implicated via orthology, IEA based on Rpt5 (Dme)
- ubc-1 (Ubiquitin-conjugating enzyme E2 1): implicated via orthology, IEA based on Ubc6 (Dme)
- ssl-1 (Helicase ssl-1): implicated via orthology, IEA based on dom (Dme)
- lin-49 (Protein lin-49): implicated via orthology, IEA based on Brpf1 (Mmu)
- tmem-208 (Transmembrane protein 208): implicated via orthology, IEA based on TMEM208 (Hsa), Tmem208 (Dme)

Further genes annotated to more specific terms (73):
aps-1 ard-1 avr-14 avr-15 bris-1 C47E8.4 clh-5 cnk-1 cul-4 dhcr-24 dhhc-2 dpy-22 eel-1 eif-2gamma exc-5 fkh-7 glc-1 glc-2 glc-3 glc-4 glr-1 glr-2 glr-3 hrpf-2 hst-6
jmjd-1.1 jmjd-1.2 kin-19 kin-20 kin-4 laf-1 let-19 let-504 lgc-39 lgc-41 lgc-42 lgc-51 lgc-52 lgc-55 lgc-57 lgc-58 lin-2 M04F3.5 nhx-5 nono-1 nrd-1 nrx-1 oxi-1 pola-1 ppfr-4
pqbp-1.1 prps-1 rab-39 rbg-2 rhgf-3 rpl-10L scc-3 smg-4 T01G1.4 T14B4.3 T24B8.7 taf-1 thoc-2 unc-30 unc-55 vab-23 vbh-1 vha-20 W04G3.5 wnk-1 xnp-1 Y6B3B.9 ZK930.2

Disease: syndromic intellectual disability
An intellectual disability that is characterized by the presence of associated medical and behavioral sign and symptoms.
Identifier: DOID:0050888
Parent terms: is a intellectual disability
Child terms with annotated genes: syndromic X-linked intellectual disability (64); Pan-Chung-Bellen syndrome (1); Fliedner-Zweier syndrome (1); desmosterolosis (1); impaired intellectual development and distinctive facial features with or without cardiac defects (1); neurodevelopmental disorder with midbrain and hindbrain malformations (1); developmental delay and seizures with or without movement abnormalities (1); intellectual developmental disorder with ocular anomalies and distinctive facial features (1); intellectual disability-severe speech delay-mild dysmorphism syndrome (1); Pitt-Hopkins-like syndrome 2 (1); mega-corpus-callosum syndrome with cerebellar hypoplasia and cortical malformations (1); Kaufman oculocerebrofacial syndrome (1); Bosch-Boonstra-Schaaf optic atrophy syndrome (1); Martsolf Syndrome (1)
